# positive regulation of cellular amine metabolic process

Organism: Homo sapiens
Source: Harmonizome dataset GO Biological Process Annotations
Set type: biological process
Association: gene-biological process associations from curated gene annotations
Measurement: association by literature curation

Any process that activates or increases the frequency, rate or extent of the chemical reactions and pathways involving amines. (Gene Ontology, GO_0033240)

Genes (245):
ABI1 ABL1 ACE ACSL3 ADAM17 ADIPOQ ADORA1 ADRA2A ADRA2B ADRA2C AFAP1L2 AGT AKAP9 AKT1 ANGPT1 ANGPT4 ARAF ARHGEF2 ARID5A ARL2BP ARRB1 ARRB2 ATP2B4 AVP AXIN1
BAG4 BCAR3 BCL2 BDNF BMP7 BRAF BRCA1 BRD7 CAB39 CAMK1 CAPRIN2 CAV1 CCK CCL5 CD24 CD36 CD3E CD4 CD40 CD44 CD74 CD80 CD81 CDC42 CEMIP
CHI3L1 CLCF1 CNTF COMT CREBL2 CRIPTO CRLF1 CSF1R CSF2 CSF3 CSPG4 CTF1 DMRTC2 DOCK7 DOK7 DVL2 EFNA1 EFNA5 EGF EHD4 EPGN EPO ERBB3 ERBB4 ERCC6
EREG FBXW7 FCER1A FGF10 FGF7 FGFR3 FLT3 FNIP1 FNIP2 FOXP3 GAS6 GATA1 GATA3 GCG GH1 GHR GHRL GPR37 GPRC5B GREM1 GSK3A GSK3B HAX1 HES1 HES5
HGF HPN HPRT1 HPX HTR2A ICAM1 IFNA10 IFNA14 IFNA16 IFNA17 IFNA2 IFNA21 IFNA4 IFNA5 IFNA6 IFNA7 IFNA8 IFNB1 IFNE IFNG IFNK IFNL1 IFNW1 IGF1 IGF2
IL11 IL12A IL12B IL13 IL15 IL18 IL1B IL2 IL20 IL21 IL23A IL23R IL24 IL3 IL31RA IL4 IL5 IL6 IL6R IL6ST INS ISL1 ITGA5 ITGB1 ITGB3
JAK2 KIT KITLG LACRT LATS1 LCK LEP LIF LRP8 LRRK1 LYN MAD2L2 MAOB MAPK1 MAPK3 MIF MLST8 MTOR MUC1 NAP1L2 NEURL1 NFE2 NOD2 NOS1 NOS1AP
NR1H4 NRP1 NTF3 NTRK2 NTRK3 OPRD1 OSM PAK1 PAK2 PAOX PARK7 PAX8 PAXIP1 PDCD10 PDGFB PFN2 PHIP PIK3CA PINK1 PLK1 PLPP3 PPARGC1A PPP1R15A PRKAG2 PRKCD
PRKD1 PRKD2 PTK2B PTPN1 RAF1 RAPGEF3 RELN RICTOR RIPK2 RPS6KA4 RPS6KA5 RUVBL2 SEMA4D SFRP2 SMYD3 SNAI2 SNCA SOX4 SPRY2 SRCIN1 STK11 SYK TBK1 TEK TENM1
TERF2IP TGFA TGFB1 THBS4 TNF TNFRSF14 TNFRSF1A TNK2 TP53 TREM2 TXN UCN UNC119 VEGFA VEGFC VTN WBP2 WNK3 WNT3A WNT5A

Link: http://amigo.geneontology.org/amigo/term/GO:0033240
